# chromocenter

Organism: Homo sapiens
Source: Harmonizome dataset COMPARTMENTS Curated Protein Localization Evidence Scores
Set type: cellular component
Association: protein-cellular component associations by integrating evidence from manual literature curation
Measurement: association by literature curation

A region in which centric, heterochromatic portions of one or more chromosomes form a compact structure. (Gene Ontology, GO_0010369)

Genes (12):
CBX1, SALL1, MBD6, MBD5, TINF2, OIP5, SCMH1, INCENP, AURKB, CBX5, CDCA8, ESCO2
